Organism: Homo sapiens
Source: KEA3, KinomeScan library
Content: kinases bound by a drug in KINOMEscan assays

Kinases bound (13):
PIK3CG, CIT, PFCDPK1, ALK, CSNK1A1, CSNK1D, ROS1, CSNK1E, FLT3, MET, PIK3CB, AXL, PIP5K1C

Set: Sigma A6730
